# mesenchymal-epithelial cell signaling

Organism: Homo sapiens
Source: Harmonizome dataset GO Biological Process Annotations 2015
Set type: biological process

Any process that mediates the transfer of information from a mesenchymal cell to an epithelial cell where it is received and interpreted. (Gene Ontology, GO_0060638)

Genes (9):
- FGF10 (fibroblast growth factor 10)
- FGF7 (fibroblast growth factor 7)
- FGFR1 (fibroblast growth factor receptor 1)
- HGF (hepatocyte growth factor)
- HOXA5 (homeobox A5)
- MET (MET proto-oncogene, receptor tyrosine kinase)
- TNC (tenascin C)
- WNT2B (Wnt family member 2B)
- WNT5A (Wnt family member 5A)

Link: http://amigo.geneontology.org/amigo/term/GO:0060638
